Gene set: GOCC_ATP_BINDING_CASSETTE_ABC_TRANSPORTER_COMPLEX
Species: Mus musculus
Database: MSigDB 2026.2.Mm, GO cellular component
Description: ATP-binding cassette (ABC) transporter complex
Exact source: GO:0043190

Members (5):
Abcb10, Abcb7, Abcg5, Abcg8, Fech
